# viral hepatitis

Organism: Homo sapiens
Source: Harmonizome dataset GWASdb SNP-Disease Associations
Set type: disease
Association: gene-disease associations by manual GWAS curation
Measurement: genetic association by data aggregation from genome-wide association and other genetic association studies

A hepatitis that involves viral infection causing inflammation of the liver. (Human Disease Ontology, DOID_1884)

Genes (10):
BTNL2, BAG6, HLA-DRA, EHMT2, HLA-DQB1, PBX2, PRRC2A, GPANK1, LY6G5B, AIF1

Link: http://jjwanglab.org/gwasdb/gwasdb2/gwasdb2/go_trait/DOID:1884
